Organism: Mus musculus
Source: Alliance of Genome Resources curated wild-type expression
Aspect: anatomical structure

Genes expressed here (7):
- Crabp1 (cellular retinoic acid binding protein I): (TS12, RNA in situ) PMID:1849812
- Foxa2 (forkhead box A2): (TS12, RNA in situ) PMID:7916661
- Hoxa1 (homeobox A1): (TS12, RNA in situ) PMID:1673098; (TS12, RNA in situ) PMID:9053316
- Hoxb1 (homeobox B1): (TS12, RNA in situ) PMID:1673098
- Rarb (retinoic acid receptor, beta): (TS12, RNA in situ) PMID:1849812
- Rbp1 (retinol binding protein 1, cellular): (TS12, RNA in situ) PMID:1849812
- Sfrp1 (secreted frizzled-related protein 1): (TS13, RNA in situ) PMID:9671940

Further genes annotated to more specific terms (37):
Adh7, Arid5b, Crabp2, Dlx5, Fgfr1, Foxd3, Frat1, Gpc4, Gpr161, Hsd17b12, Irx3, Itga4, Jun, Lfng, Mab21l2, Mafb, Msx1, Msx2, Nab2, Nedd9, Notch1, Nrp2, Olfm1, Pax3, Pbx1,
Pdgfra, Pecam1, Sall1, Sfn, Slit2, Snai1, Sox1, Sox10, Sox9, Tcf12, Tsc22d1, Zeb1

Structure: future hindbrain neural ectoderm
Identifier: EMAPA:16153
Parent terms: part of future hindbrain
Child terms with annotated genes: future hindbrain neural fold (39)
